# GO0030296 protein tyrosine kinase activator activity

Organism: Mus musculus
Source: miEAA, miRWalk GO mature

microRNAs (2):
- mmu-miR-340-5p
- mmu-miR-297a-5p
